GO term: oligodendrocyte progenitor proliferation
Species: Canis lupus familiaris
Database: Gene Ontology annotations
Description: The multiplication or reproduction of oligodendrocyte progenitor cells by cell division, resulting in the expansion of their population. Oligodendrocyte progenitors give rise to oligodendrocytes, which form the insulating myelin sheath of axons in the central nervous system.
Identifier: GO:0070444
Synonyms: oligodendrocyte precursor proliferation
Parent terms: is a neural precursor cell proliferation; part of gliogenesis
Aspect: biological process
Evidence codes: IEA electronic annotation

Genes annotated directly (1):
- MIOS (meiosis regulator for oocyte development): involved in, IEA
